Freiberg's disease
Homo sapiens, Enrichr library Rare Diseases AutoRIF Gene Lists

Set type: genes associated with a disease
Resource: https://amp.pharm.mssm.edu/geneshot/

Genes (10):
- GEM (GTP binding protein overexpressed in skeletal muscle)
- OAT (ornithine aminotransferase)
- ADAMTS12 (ADAM metallopeptidase with thrombospondin type 1 motif 12)
- FAS (Fas cell surface death receptor)
- CAST (calpastatin)
- MAL (mal, T cell differentiation protein (MAL blood group))
- CHAT (choline O-acetyltransferase)
- ARC (activity regulated cytoskeleton associated protein)
- SDK1 (sidekick cell adhesion molecule 1)
- KIN (Kin17 DNA and RNA binding protein)
